Organism: Homo sapiens
Source: miEAA, GO Annotations indirect mature

microRNAs (3):
hsa-miR-181a-5p, hsa-miR-1-3p, hsa-miR-335-5p

microRNA set: cellular response to thyrotropin-releasing hormone (GO:1905229)
